Pathway: Alimemazine H1-Antihistamine Action
Species: Mus musculus
Database: SMPDB, Enrichment Map gene sets
Identifier: SMP0059689
Note: members projected from human orthologs

Genes (8):
Itpr1, Plcb1, Nfkb1, Gnb1, Prkcb, Gnaq, Gng2, Hrh1
